# ribosome disassembly

Organism: Mus musculus
Source: Gene Ontology annotations
Aspect: biological process
Evidence codes: IBA biological aspect of ancestor; IEA electronic annotation; ISO sequence orthology; ISS sequence or structural similarity

The disaggregation of a ribosome into its constituent components; includes the dissociation of ribosomal subunits.

Genes annotated directly (13):
- Abce1 (ATP-binding cassette, sub-family E member 1): acts upstream of or within, ISO | involved in, ISS; IEA; ISO
- Cdk5rap3 (CDK5 regulatory subunit associated protein 3): acts upstream of or within, ISO | involved in, ISS; IEA; ISO
- Ddrgk1 (DDRGK domain containing 1): acts upstream of or within, ISO | involved in, ISS; IEA; ISO
- Denr (density-regulated protein): involved in, IEA; ISO
- Eif2d (eukaryotic translation initiation factor 2D): involved in, IEA; ISO
- Gfm2 (G elongation factor, mitochondrial 2): involved in, IEA; ISS; IBA; ISO
- Gtpbp6 (GTP binding protein 6 (putative)): involved in, ISS; ISO
- Hbs1l (Hbs1-like (S. cerevisiae)): involved in, ISS; ISO
- Mrrf (mitochondrial ribosome recycling factor): involved in, ISS; IBA; IEA; ISO
- Mtif2 (mitochondrial translational initiation factor 2): involved in, ISS
- Mtif3 (mitochondrial translational initiation factor 3): involved in, IEA; ISO; ISS PMID:12095986
- Rnf10 (ring finger protein 10): involved in, ISS; ISO
- Ufl1 (UFM1 specific ligase 1): acts upstream of or within, ISO | involved in, ISS; IEA; ISO

Genes annotated directly: acts upstream of or within, ISO (4):
Otud3, Etf1, Gspt1, Usp21

Genes annotated directly: involved in, ISS; IEA; ISO (6):
- Ascc3 (activating signal cointegrator 1 complex subunit 3)
- Mcts1 (malignant T cell amplified sequence 1)
- Trip4 (thyroid hormone receptor interactor 4)
- Ufsp2 (UFM1-specific peptidase 2)
- Pelo (pelota mRNA surveillance and ribosome rescue factor)
- Ascc2 (activating signal cointegrator 1 complex subunit 2)

Further genes annotated to more specific terms (25):
Ankzf1 Eif4e2 Elac1 Gcn1 Gigyf2 Gtpbp2 Klhdc10 Ltn1 Mrpl58 Mtres1 Mtrfr Nemf Ptrh1 Rack1 Rchy1 Rnf14 Rnf25 Saysd1 Skic2 Skic3 Skic8 Tcf25 Trnt1 Usp10 Zfp598

Identifier: GO:0032790
Parent terms: is a organelle disassembly
Child terms with annotated genes: rescue of stalled cytosolic ribosome (37)
